MGAT2 (Homo sapiens): relations recorded in curated interaction databases

MGAT2 interacts with ATAD3A (IntAct) [PMID 22453275]; ATF2 (BIND) [PMID 15546613]; BCAP31 (BioGRID) [PMID 33961781]; CCNF (BioGRID) [PMID 36114006]; CPQ (BioGRID) [PMID 33961781]; E2F1 (BIND) [PMID 11799067]; E2F4 (BIND) [PMID 11799067, 15525513, 15782160]; GOLPH3 (BioGRID) [PMID 34473204]; GOLPH3L (BioGRID) [PMID 34473204]; HSCB (IntAct/BioGRID) [PMID 28380382]; INS (BioGRID) [PMID 32457219]; ITFG1 (BioGRID) [PMID 25437307]; JUN (BIND) [PMID 15546613]; LMBR1L (BioGRID) [PMID 31073040]; MAN1A1 (BioGRID) [PMID 33961781]; MAX (BIND) [PMID 12808131]; MECP2 (BIND) [PMID 14633992]; MINPP1 (BioGRID) [PMID 33961781]; MYC (BIND) [PMID 12808131]; NCOR1 (BIND) [PMID 15729358]; NCOR2 (BIND) [PMID 15729358]; PDGFRA (BioGRID) [PMID 33961781]; PEX19 (IntAct/BioGRID) [PMID 26186194, 28514442, 33961781]; PIAS2 (BIND) [PMID 15580267]; POLR2A (BIND) [PMID 15899964].
MGAT2 interacts with PRKN (BioGRID) [PMID 35256949]; RBL2 (BIND) [PMID 15525513]; REEP5 (BioGRID) [PMID 33961781]; RNF4 (BioGRID) [PMID 29180619]; SCGB2A2 (BioGRID) [PMID 33961781]; ST14 (BioGRID) [PMID 33961781]; TAF1 (BIND) [PMID 12808131, 15899964]; TCTN2 (BioGRID) [PMID 33961781]; TMPRSS13 (BioGRID) [PMID 33961781]; TOR1AIP2 (IntAct/BioGRID) [PMID 28514442, 33961781]; TRIM67 (BioGRID) [PMID 36215168]; TSPAN8 (BioGRID) [PMID 33961781].
MGAT2 is in a complex with DGAT2 (CORUM) [PMID 25164810]; SLC35A3 (CORUM) [PMID 25944901].